Organism: Homo sapiens
Source: Harmonizome dataset GO Molecular Function Annotations 2025
Set type: molecular function
Association: gene-molecular function associations from curated gene annotations
Measurement: association by literature curation

Genes (13):
ANO1, ANO10, ANO6, CALHM1, KCNT1, KCNT2, PKD1L3, PKD2L1, TMEM63A, TMEM63B, TMEM63C, TRPM4, TRPM5

Gene set: monoatomic ion-gated channel activity
Link: http://amigo.geneontology.org/amigo/term/GO:0022839
